all-trans retinoic acid 18-hydroxylase activity
Danio rerio, Gene Ontology annotations

Catalysis of the reaction: all-trans-retinoate + O2 + reduced [NADPH--hemoprotein reductase] = all-trans-18-hydroxyretinoate + H+ + H2O + oxidized [NADPH--hemoprotein reductase].

Identifier: GO:0062183
Parent terms: is a monooxygenase activity
Aspect: molecular function
Evidence codes: IEA electronic annotation

Genes annotated directly (1):
- cyp26b1 (cytochrome P450 family 26 subfamily B member 1): enables, IEA
